# fructose transmembrane transport

Organism: Saccharomyces cerevisiae S288C
Source: Gene Ontology annotations
Aspect: biological process
Evidence codes: IEA electronic annotation; IMP mutant phenotype

The directed movement of fructose into, out of or within a cell, or between cells, by means of some agent such as a transporter or pore. Fructose exists in a open chain form or as a ring compound. D-fructose is the sweetest of the sugars and is found free in a large number of fruits and honey.

Genes annotated directly (1):
- SNF3 (glucose sensor): involved in, IMP PMID:2046678

Genes annotated directly: involved in, IEA (15):
- HXT7 (hexose transporter HXT7)
- HXT8 (hexose transporter HXT8)
- HXT13 (hexose transporter HXT13)
- HXT4 (hexose transporter HXT4)
- HXT1 (hexose transporter HXT1)
- HXT11 (hexose transporter HXT11)
- HXT15 (hexose transporter HXT15)
- HXT9 (hexose transporter HXT9)
- HXT5 (hexose transporter HXT5)
- HXT2 (hexose transporter HXT2)
- HXT6 (hexose transporter HXT6)
- HXT16 (hexose transporter HXT16)
- HXT10 (hexose transporter HXT10)
- HXT3 (hexose transporter HXT3)
- HXT17 (hexose transporter HXT17)

Further genes annotated to more specific terms (2):
HXK2, HXK1

Identifier: GO:0015755
Parent terms: is a hexose transmembrane transport
Child terms with annotated genes: fructose import across plasma membrane (2)
